Organism: Mus musculus
Source: MSigDB 2026.2.Mm, Mammalian Phenotype Ontology

Members (41):
Ank1, Aqp9, B2m, Bcl2a1a, Bpgm, Ccdc88b, Cd274, Cd81, Ciita, Fcgr2b, Foxn1, H2-Ab1, Icam1, Ifng, Il13, Il13ra1, Il4, Il6ra, Itgad, Jak3, Lta, Mrc1, Myd88, Nkg7, Pklr,
Rag2, Rel, Retnlb, Rnf123, Rtp4, Sh2d1a, Slamf6, Spta1, Tlr2, Tlr9, Tnf, Trim25, Ucp2, Usp15, Vdr, Vtcn1

Gene set: MP_DECREASED_SUSCEPTIBILITY_TO_PARASITIC_INFECTION
reduced likelihood that an organism will develop ill effects from a parasitic infection or from components of or toxins produced by parasites
Exact source: MP:0005026
